Organism: Homo sapiens
Source: CellMarker 2.0
Tissue: Peripheral blood
Condition: Etastatic melanoma

Marker genes (3):
- CD4 (CD4 molecule): experiment (PMID 32369447)
- FAS (Fas cell surface death receptor): reported as CD95; experiment (PMID 32369447)
- CD45RO: experiment (PMID 32369447)

Cell type: Differentiated effector T cell, Peripheral blood, Etastatic melanoma
Papers: Nivolumab and ipilimumab are associated with distinct immune landscape changes and response-associated immunophenotypes. JCI insight 2020 (PMID 32369447)
